sarcomere
Rattus norvegicus, Gene Ontology annotations

The repeating unit of a myofibril in a muscle cell, composed of an array of overlapping thick and thin filaments between two adjacent Z discs.

Identifier: GO:0030017
Parent terms: is a cellular anatomical structure; part of myofibril
Child terms with annotated genes: striated muscle myosin thick filament (2); striated muscle thin filament (17); A band (48); I band (156)
Aspect: cellular component
Evidence codes: IBA biological aspect of ancestor; IDA direct assay; IEA electronic annotation; ISO sequence orthology; ISS sequence or structural similarity

Genes annotated directly (20):
- Ca3 (carbonic anhydrase 3): located in, IDA PMID:3133407
- Habp4 (hyaluronan binding protein 4): located in, IDA PMID:15862299
- Myh7 (myosin heavy chain 7): located in, IDA PMID:26150528; IEA
- Obscn (obscurin, cytoskeletal calmodulin and titin-interacting RhoGEF): located in, IDA PMID:12631729
- Mef2c (myocyte enhancer factor 2C): located in, IDA PMID:15862299
- Lmod1 (leiomodin 1): located in, IDA PMID:10520227; IEA
- Tnni3 (troponin I3, cardiac type): located in, IDA PMID:15601779; IEA; ISO
- Tmod1 (tropomodulin 1): located in, ISS; ISO
- Pyroxd1 (pyridine nucleotide-disulphide oxidoreductase domain 1): located in, ISS; IEA; ISO
- Psma6 (proteasome 20S subunit alpha 6): located in, IDA PMID:15561103
- Ak1 (adenylate kinase 1): located in, IDA PMID:12432079
- Hdac4 (histone deacetylase 4): located in, IDA PMID:18250163
- Timp4 (TIMP metallopeptidase inhibitor 4): located in, IDA PMID:12707244
- Actc1 (actin, alpha, cardiac muscle 1): is active in, IBA | located in, ISO
- Adprhl1 (ADP-ribosylhydrolase like 1): located in, ISS; IEA
- Lrrc10 (leucine-rich repeat-containing 10): is active in, IBA | located in, ISO
- Simc1 (SUMO-interacting motifs containing 1): located in, ISS; ISO
- Abra (actin-binding Rho activating protein): is active in, IBA | located in, IDA PMID:11983702; IEA
- Ryr1 (ryanodine receptor 1): located in, IDA PMID:28044347
- Lmod2 (leiomodin 2): located in, IDA PMID:18403713; ISS; IEA; ISO

Genes annotated directly: located in, IEA (13):
Dctn4, Ilk, Tcap, Cavin4, Sqstm1, Capzb, Tnni2, Tnni1, Mtm1, Csrp3, Mtmr12, Arhgef25, Mybphl

Genes annotated directly: located in, ISO (10):
- Lman1 (lectin, mannose-binding, 1)
- Arf1 (ARF GTPase 1)
- Trpc1 (transient receptor potential cation channel, subfamily C, member 1)
- Acta1 (actin, alpha 1, skeletal muscle)
- Actn1 (actinin, alpha 1)
- Tnnt2 (troponin T2, cardiac type)
- Abcc9 (ATP binding cassette subfamily C member 9)
- Ttn (titin)
- Fhod3 (formin homology 2 domain containing 3)
- Ankrd2 (ankyrin repeat domain 2)

Genes annotated directly: located in, IEA; ISO (10):
- Actn2 (actinin alpha 2)
- Actn3 (actinin alpha 3)
- Calm1 (calmodulin 1)
- Calm2 (calmodulin 2)
- Calm3 (calmodulin 3)
- Mmp2 (matrix metallopeptidase 2)
- Mybpc3 (myosin binding protein C3)
- Myom1 (myomesin 1)
- Ryr2 (ryanodine receptor 2)
- Syne1 (spectrin repeat containing nuclear envelope protein 1)

Further genes annotated to more specific terms (171):
Synpo2 Neb Jph1 Pdlim5 Fkbp1b Rtn2 Tmod3 Plec Pdlim4 Scn1a Myl9 Tnnc1 Akap4 Sri Dnajb4 Pdlim1 Stk11 Casq1 Krt19 Rpl17 Asb2 Ppp1r12b Myl2 Nos1ap Nebl
Prkd1 Dnajb7 Capn3 Jph2 Rpl6 Prickle4 Nrap Vcl Rpl7 Tnnt1 Glrx3 Rem1 Kcnn1 Synpo2l Flnc Myl4 Fhl2 Atp2a1 Sync Frg1 Ky Slc4a1 Kcnn2 Bin1 Cav3
Igfn1 Csrp2 Fbxo32 Csrp1 Flna Bag3 Ldb3 Ank2 Ankrd1 Grin2b Fbp2 Myoz3 Ppp1r12a Kcne1 Homer1 Smtnl1 Pgm1 Sptan1 Aldoa LOC134478835 Kcna5 Ctnnb1 Nos1 Cacna1c Mybph
Ggps1 Lrrc39 Ppp2r5a Fbxl22 Cryab Ppp3ca Fkbp1a Mybpc2 Pdlim2 Jup Palld Myot Rtl1 S100a1 Anxa5 Ppp3cb Trim54 Klhl40 Psen2 Myom2 Ank1 Grk3 Myl7 Atp2b4 Pgm5
Parvb Sptbn1 Scn8a Des Myl12b Dmd Myh2 Cfl2 Slc2a1 Myoz1 Klhl41 Pdlim3 Hrc Syne2 Myh6 Myzap Synpo Ahnak2 Fhl3 Dnajb6 Casq2 Myh1 Myo18b Rpl4 Myoz2
Cab39 Adra1a Actn4 Kat2b Tmod4 Parva Sphkap Bbs5 Rpl15 Nexn Mypn Scn3b Polr2m Lmod3 Nbr1 Slc8a1 Kcnn3 Pak1 Myom3 Pde4b Myl3 Smn1 Cacna1s Tnnc2 Scn5a
Cacna1d Ankrd23 Tmod2 Trim63 Unc45b Itgb1bp2 Pdlim7 Ank3 Stub1 Xirp2 Palldl1 Dst Cmya5 Krt8 Hspb1 Mybpc1 Tnnt3 Bmp10 C16h10orf71 Trim32 Smpx
